PMC4636226-pone.0141171.s004.xls-Genes Down mRNA-Unnamed 13
Homo sapiens, Enrichr library Rummagene signatures

Study: PMC4636226
Set type: gene sets mined from supplementary tables of open-access papers
Resource: https://rummagene.com/

Labelled down (324):
GSTM5, RBM38, NAA50, DUSP5, KLF11, FGR, MCM5, SSR3, HLA-DQA2, SELENOS, PDXK, TIPARP, ATP1B3, ABI3, OASL, METRNL, YWHAE, SERPINA1, ZNF394, TIFA, SMC4, SAR1B, FABP5P3, TNFAIP3, IDH2,
HSPA13, MAN1A1, UNC93B1, PPP1R15A, ODC1, IFI30, PHAX, B3GNT2, MT1X, ATP13A1, FKBP11, CMC1, HELZ2, SEC14L1, ATXN1, WARS1, GADD45B, TUBB4B, TXNDC17, APOL2, SLC3A2, BLVRA, ZFP36, CEBPB, FABP5,
DHFR, GLCCI1, WHAMM, SRP54, FASTKD5, GNS, SPPL2A, IFITM2, HLA-DRB3, SLC2A14, SRSF7, RGS2, FCGR3A, BAK1, UBE2S, CCDC167, POLR2D, ZC3H12A, ADGRG1, SIK1, TUBA1B, ADAP1, CHST2, RHOG, FCN2,
HSP90B1, MNDA, HSP90B2P, CDKN1A, DDIT3, GDE1, UAP1, TGFBR3, MAPK1IP1L, OAS3, MCM4, MYL6B, CDKN2D, ZFAND5, PIM3, PTTG2, GMPPA, FAM110A, SMAD7, GLIPR1, RPS26P11, SEC11C, PTTG3P, HSPA5, CBLL2,
NR1D1, PTMS, TWF1, STXBP2, UBE2J1, FBXO33, NBEAL2, LMNB1, PPIF, SOCS3, SMAD3, PLCB2, DUSP2, CTSS, CSF1R, FEN1, PIK3AP1, PTGER4, HLA-DRB5, FCRL6, CXCR3, ANXA4, JAZF1, MS4A7, TGIF1,
DHFR2, PCNA, FOSL2, AKIRIN2, NFIL3, LRRC59, PHF19, STX11, TRIM8, KDELR2, JCHAIN, ITGAL, BHLHE40, TBCD, KBTBD2, IRF1, CKS2, RHOC, FCER1G, HLA-DQB2, CTSZ, IFITM3, NSD2, TYROBP, PYHIN1,
SLAMF7, BTG2, IGLL5, SRRM2, PPP1R16B, EHBP1L1, JMJD6, KLF10, CBLL1, SIDT2, HMOX1, NFKBIA, MYD88, STT3A, FURIN, H1-2, ADAM19, RRM2, YWHAH, PER1, SBDS, CBX4, NQO2, HLA-DRB4, ZEB2,
COTL1, APOL1, LYAR, BACH1, EFHD2, THEMIS2, TCIRG1, PIEZO1, TXNDC11, GZMK, MCM7, ITM2C, SPN, HAUS3, MYO1F, RRAS, GATA3, INSIG1, TUBA1A, QTMAN, PTTG1, JPT1, MIDN, CD83, PDIA4,
GZMA, CFL2, RSRC2, ITGAM, RGS3, PDIA6, DNAJB9, GYG1, FGL2, MYADM, RHOB, CD38, TYMP, HMGB2, FCGR3B, STMN1, LGALS1, PRSS23, PRR5L, COQ10B, EIF1AD, CUX1, KANSL2, TXNDC5, TNFRSF1B,
KIF22, CLDND1, HDLBP, MRPL10, RELB, MBD2, PSAP, RPS26, HLA-DQA1, CTLA4, LAP3, YPEL5, FCER1A, PIK3R1, PLEK, FCN1, KIAA0930, CTSH, FBXW7, CLP1, PMAIP1, TBX21, ATP2A2, SLC2A3, MT2A,
CD68, MYDGF, TIMM17A, KLHL28, IER5, KLF3, CX3CR1, NR4A2, GZMB, FEM1B, ITGB1, MZB1, GSTM1, CDKN1C, MCM6, CFD, H2AX, SAT1, RRM1, SLC35B1, GPR183, RNF19B, LYN, NR4A1, DNAJB1,
LAG3, NKG7, RORA, PATL2, RGS1, TENT5C, MXRA7, PTP4A1, CKAP4, LGALS3, MTHFD2, ARSA, OSER1, MEF2D, FAS, ICOS, CD244, PDP1, CST3, TTC38, RIOK3, AOAH, IFIT1B, HLA-DQB1, ZBP1,
S1PR5, HLA-DRB1, LIMS1, DCPS, IFIT1, IGLL1, PELI1, IRF7, TESC, ANXA2P2, BCL3, CSRNP1, DNAJB11, CREBRF, CST7, ANXA5, CDCA4, ANXA2, KRT1, HOPX, MAP3K8, HCK, SPI1, GZMH
